# PIM1 (Pim-1 proto-oncogene, serine/threonine kinase)

Organism: Homo sapiens
Source: KEA3, Cheng.PPI library
Content: binding partners compiled by Cheng and colleagues

Interacting proteins (28):
SND1, PIN1, BAD, SHMT1, EPHA3, ABCG2, SKP2, MDM2, NUMA1, HSP90AA1, PPP2R5E, SNX6, CDC25A, MAX, ELAVL1, CBX1, MYC, CBX3, CDC20, PPP2CA, H3-4, PTPRO, PTPA, CDKN1A, FZR1,
CDC34, BMX, ABCB1
